GO term: endosomal transport
Species: Saccharomyces cerevisiae S288C
Database: Gene Ontology annotations
Description: The directed movement of substances mediated by an endosome, a membrane-bounded organelle that carries materials enclosed in the lumen or located in the endosomal membrane.
Identifier: GO:0016197
Synonyms: endosome localisation
Parent terms: is a vesicle-mediated transport; is a intracellular transport
Child terms with annotated genes: endocytic recycling (23); endosome transport via multivesicular body sorting pathway (58); retrograde transport, endosome to Golgi (54); vesicle-mediated transport between endosomal compartments (1)
Aspect: biological process
Evidence codes: IBA biological aspect of ancestor; IEA electronic annotation; IGI genetic interaction; IMP mutant phenotype

Genes annotated directly (4):
- EMP70 (Emp70p): involved in, IMP PMID:20526336
- MEH1 (Meh1p): involved in, IEA
- SLM1 (phosphatidylinositol 4,5-bisphosphate-binding protein): involved in, IGI with SLM2 PMID:21451250; IEA
- SLM2 (phosphatidylinositol 4,5-bisphosphate-binding protein): involved in, IGI with SLM1 PMID:21451250; IEA

Genes annotated directly: involved in, IBA (8):
PAN1, VPS4, YPT10, IRS4, END3, YPT52, VPS16, EDE1

Further genes annotated to more specific terms (116):
SNC1, GGA2, BRO1, VPS24, RTT10, BET5, PEP8, DOP1, RCY1, VPS54, ENT5, COS1, SLM4, ELO2, LTV1, DNF3, VPS52, SNA4, IST1, VPS60, SNA3, SNA2, RHB1, BTN2, ATG20,
VTI1, DRS2, MON2, PKH1, TRE1, YPT31, CDC50, COS5, MVP1, CDC48, TRS23, ENT3, PTM1, VPS17, VPS8, VPS9, COS8, TRS65, COS4, VPS51, GTR1, EAR1, VPS27, TRE2, VPS20,
YHL017W, VPS53, SNX41, YPT7, COS3, NPL4, ANY1, RAV1, YPT1, SNX3, RRT2, GGA1, VPS29, YPT32, CCZ1, SEC27, YPT6, ELO3, SSH4, VPS25, VPS21, SRN2, VPS68, RSP5, COS12,
SEC28, GTR2, SNC2, VPS28, COS10, HSE1, BET3, VPS55, SNF7, TRS20, VPS36, TRS31, SNF8, VTA1, VPS35, DID2, VPS1, TRS130, TLG2, TLG1, DDI1, COS9, MON1, TRS120, TCA17,
TDA3, PKH2, RIC1, VPS30, DID4, SNX4, TRS33, LAA1, MVB12, COS6, COS7, VPS5, COS2, VPS501, MUK1, RGP1
